Organism: Homo sapiens
Source: Enrichr library PhenGenI Association 2021
Set type: genes mapped to variants associated with a trait
Resource: https://www.ncbi.nlm.nih.gov/gap/phegeni

Genes (13):
- FCRLA (Fc receptor like A)
- CSMD1 (CUB and Sushi multiple domains 1)
- CRACR2B (calcium release activated channel regulator 2B)
- HHIP-AS1 (HHIP antisense RNA 1)
- MCTP2 (multiple C2 and transmembrane domain containing 2)
- CYS1 (cystin 1)
- FAM13A (family with sequence similarity 13 member A)
- CFAP221 (cilia and flagella associated protein 221)
- CHRNA3 (cholinergic receptor nicotinic alpha 3 subunit)
- CD151 (CD151 molecule (Raph blood group))
- RPL31P11 (ribosomal protein L31 pseudogene 11)
- KRT18P51 (keratin 18 pseudogene 51)
- SEPHS1P2 (selenophosphate synthetase 1 pseudogene 2)

Gene set: Bronchitis, Chronic
